GO term: eosinophil chemotaxis
Species: Gallus gallus
Database: Gene Ontology annotations
Description: The movement of an eosinophil in response to an external stimulus.
Identifier: GO:0048245
Parent terms: is a granulocyte chemotaxis; is a eosinophil migration
Aspect: biological process
Evidence codes: IBA biological aspect of ancestor; IEA electronic annotation

Genes annotated directly (2):
- SCG2 (secretogranin II): involved in, IBA; IEA
- LGALS3 (galectin 3): involved in, IBA; IEA

Genes annotated directly: involved in, IBA (4):
CCL29, CCL30B, CCL31, CCLI8
